# L-isoleucine catabolic process

Organism: Saccharomyces cerevisiae S288C
Source: Gene Ontology annotations
Aspect: biological process
Evidence codes: IBA biological aspect of ancestor; IMP mutant phenotype; RCA reviewed computational analysis

The chemical reactions and pathways resulting in the breakdown of L-isoleucine.

Genes annotated directly (3):
- BAT1 (branched-chain-amino-acid transaminase BAT1): involved in, IBA; RCA
- BAT2 (branched-chain-amino-acid transaminase BAT2): involved in, IBA; RCA
- LPD1 (dihydrolipoyl dehydrogenase): involved in, IMP PMID:1479341

Genes annotated directly: involved in, RCA (11):
ADH1 ADH2 ADH3 ADH4 ADH5 ARO10 PDC1 PDC5 PDC6 SFA1 THI3

Identifier: GO:0006550
Synonyms: isoleucine breakdown; isoleucine catabolism; isoleucine degradation
Parent terms: is a branched-chain amino acid catabolic process; is a proteinogenic amino acid catabolic process
